Organism: Homo sapiens
Source: UniBind robust binding sites (part 4 of 7)
Method: ChIP-seq peaks with a well-placed motif match, within 1000 bases of a transcription start site; from most of the collection's experiments

Genes with a site, most supported first, continued:
SPSB3, AL031722.1, MEIOB, LINC02124, RPS2, ENSG00000255198, ENSG00000255513, SNORA78, RNF151, TBL3, ENSG00000277602, GFER, ZNF598, RN7SL219P, NTHL1, TSC2, PKD1-AS1, AC009065.5, PKD1, MIR3180-5, RAB26, CASKIN1, MLST8, BRICD5, AC009065.7,
AC009065.1, ECI1-AS1, ECI1, MIR3677, MIR4717, RPS16P7, CCNF, AC106820.3, MIR6768, TEDC2-AS1, TBC1D24, AC106820.4, ENSG00000260272, ATP6V0C, ENSG00000259784, AMDHD2, MIR3178, PDPK1, ENSG00000215154, LOC652276, ENSG00000279057, ENSG00000260565, SRRM2-AS1, ELOB, AC092117.1,
PRSS33, SNORA3C, PRSS21, PRSS30P, LOC101929566, FLYWCH2, FLYWCH1, PKMYT1, AC004233.3, ENSG00000289281, AC004233.1, AC004233.2, BICDL2, LOC100128770, MMP25, LOC124900372, RNU1-22P, AC108134.3, LOC124903629, ZNF205, ZNF213-AS1, ZNF213, OR1F1, ZNF200, ZNF263,
OR2C1, ZNF174, NAA60, ZNF597, C16orf90, RPL18P12, IFT38, AC004494.1, SLX4, DNASE1, TRAP1, AC006111.3, CREBBP, AC005736.2, LOC105371062, SRL, LINC01569, GLIS2, PAM16, ENSG00000280063, VASN, CORO7-PAM16, CORO7, HMOX2, NMRAL1,
ENSG00000261442, ANKS3, DNAAF8, ZNF500, SEPTIN12, SMIM22, PPL, SEC14L5, ALG1, NAGPA, EEF2KMT, AC026458.2, ENSG00000285567, VPS51P1, RBFOX1, AC007223.1, ENSG00000287340, ENSG00000260289, TMEM114, ENSG00000260350, CARHSP1, CARHSP1-DT, LITAFD, USP7-AS1, HAPSTR1,
GRIN2A, ENSG00000289073, TVP23A, DEXI, CLEC16A, ENSG00000263179, RMI2, SOCS1, PRM1, LOC105371083, APOLTP, LITAF, ZC3H7A, GSPT1, ENSG00000260318, SNX29, NPIPB2, ENSG00000241641, MIR4718, ENSG00000262235, U95743.1, ENSG00000262097, MRTFB, ENSG00000262470, AC130650.1,
MIR193BHG, MIR193B, PKD1P3, AC138932.2, MIR3180-1, PDXDC1, MIR6506, RNU6-213P, SPRING1P3, ENSG00000279410, AC009152.6, XYLT1, RPS15A, AC138811.1, SMG1, COQ7, COQ7-DT, ENSG00000260430, LOC124903658, TMC5, GDE1, AC002550.2, IQCK, KNOP1, SALL4P3,
THUMPD1, DCUN1D3, LYRM1, AC008551.1, CRYM, SMG1P3, ENSG00000291073, ENSG00000271609, METTL9, AC009034.1, CDR2, CDR2-DT, SLC68A2P, SCNN1G, SCNN1B, COG7, GGA2, ENSG00000260247, UBFD1, EARS2, PALB2, DCTN5, CHP2, ENSG00000279756, PRKCB,
ARHGAP17, KDM8, IL4R, AC106739.1, KATNIP, GTF3C1, GSG1L, IL27, SULT1A2, ATXN2L, AC145285.3, SH2B1, AC133550.3, ENSG00000252461, RABEP2, NFATC2IP, SPNS1, ENSG00000261067, AC109460.4, ENSG00000291188, ENSG00000260413, ENSG00000205534, KIF22, AC009133.2, ENSG00000280607,
PRRT2, ENSG00000280893, PAGR1, CDIPT, CDIPTOSP, AC120114.2, ASPHD1, KCTD13, ENSG00000247735, TAOK2, DOC2A, AC093512.1, PPP4C, GDPD3, SMG1P5, ENSG00000273724, ZNF48, ENSG00000261332, ZNF785, AC093249.2, ENSG00000261588, ENSG00000260678, ENSG00000260113, ENSG00000288983, SRCAP,
SRCAP-AS1, RNF40, CFAP119, MIR762HG, MIR4519, BCL7C, MIR762, AC135048.2, CTF1, STX4, AC135050.4, ZNF668, BCKDK, KAT8, AC135050.5, AC135050.6, PRSS8, FUS, ITGAX, AC026471.4, ARMC5, AC026471.1, TGFB1I1, ENSG00000280132, FRG2KP,
ZNF267, ENSG00000283065, ENSG00000261197, RNA5-8SP2, ENSG00000261800, LOC105371200, TP53TG3GP, RARRES2P5, RARRES2P6, AGGF1P8, RARRES2P9, ENSG00000261299, AGGF1P6, AC018558.1, ENSG00000269622, ENSG00000259996, AGGF1P7, C2orf69P1, ENSG00000261239, ENSG00000260909, VPS35, ORC6, MYLK3, GPT2, DNAJA2,
DNAJA2-DT, PHKB, ITFG1, AC096996.3, ABCC11, LONP2, ENSG00000240793, ENSG00000280067, SIAH1, AC026470.3, ENSG00000260688, ENSG00000260347, LOC105371240, SYNAGE, ZNF423, ENSG00000279842, NCOA5LP, CNEP1R1, LOC100130602, HEATR3, ENSG00000259843, LOC124900375, ENSG00000260031, TENT4B, ADCY7,
BRD7, AC007493.2, NOD2, CYLD, CYLD-AS1, MIR3181, LINC02128, ENSG00000234337, CHD9, AC007906.1, ENSG00000279589, MPHOSPH10P1, ENSG00000261804, AC007342.5, RPGRIP1L, FTO, AC018553.2, ENSG00000245694, AC106738.1, ENSG00000259725, MTND5P34, AC109462.2, MMP2, ENSG00000278928, GNAO1-DT,
GNAO1, ENSG00000261439, MIR3935, AC009102.1, BBS2, MT3, AC026461.3, ENSG00000260549, ENSG00000291105, ENSG00000205361, ENSG00000291095, MT1H, MT1IP, NUP93, NUP93-DT, HERPUD1, CETP, AC023825.2, CPNE2, ENSG00000260148, RSPRY1, PSME3IP1, PLLP, CX3CL1, DOK4,
ADGRG1, ADGRG3, AC018552.2, KIFC3, CNGB1, USB1, ZNF319, MMP15, ENSG00000261151, ENSG00000260927, CFAP263, PRSS54, ENSG00000260186, NDRG4, RNU6-103P, ENSG00000260865, SLC38A7, GOT2, ENSG00000245768, ENSG00000260451, ENSG00000260240, AC040174.1, ENSG00000260658, AC012322.1, AC012325.1,
BEAN1, BEAN1-AS1, ENSG00000260851, TK2, AC010542.4, CMTM3, CMTM4, AC018557.3, DYNC1LI2, DYNC1LI2-DT, TERB1, CA7, PDP2, ENSG00000288854, RRAD, ENSG00000280416, CES4A, ENSG00000289415, RN7SL543P, CBFB, PHAF1, B3GNT9, TRADD, FBXL8, NOL3,
ELMO3, MIR328, ENSG00000280163, FBXL9P, TMEM208, FHOD1, PLEKHG4, LRRC36, KCTD19, TPPP3, RNU1-123P, ZDHHC1, HSD11B2, AC009061.1, ATP6V0D1, ATP6V0D1-DT, AC027682.6, CTCF, LOC100505942, AC027682.4, CARMIL2, ACD, PARD6A, ENKD1, C16orf86,
ENSG00000289164, TSNAXIP1, RANBP10, CENPT, NUTF2, EDC4, NRN1L, CTRL, PSMB10, ENSG00000261884, LCAT, SLC12A4, DPEP3, ENSG00000289991, DPEP2, ENSG00000262962, ENSG00000261864, NFATC3, LOC124900379, AC020978.6, ENSG00000240435, AC020978.7, ESRP2, AC020978.4, PLA2G15,
SLC7A6, RNU6-1262P, PRMT7, SMPD3, AC099521.1, AC099521.3, ZFP90, LOC124903808, LOC124903809, CDH3, ENSG00000261395, CDH1, RNA5SP429, AC099314.1, HAS3, SNTB2, PDF, NIP7, COG8, TERF2, CYB5B, NFAT5, MIR1538, NQO1, NQO1-DT,
ENSG00000260290, WWP2, MIR140, ENSG00000291265, PDXDC2P-NPIPB14P, PDXDC2P, ENSG00000290709, PDPR, DDX19B, ENSG00000260537, DDX19A, DDX19A-DT, AC012184.1, IL34, ENSG00000279569, MTSS2, ENSG00000260156, VAC14-AS1, ENSG00000279123, HYDIN, LOC102723786, ENSG00000261348, ZNF23, ENSG00000247324, SNORD71,
ENSG00000283057, AP1G1, ATXN1L, AC009127.1, ZNF821, IST1, DHODH, DHX38, TXNL4B, PMFBP1, ZFHX3-AS1, LINC01572, ZFHX3, PDPR2P, AC009053.2, RPS10P23, ENSG00000270945, WDR59, ZNRF1, LDHD, ZFP1, ENSG00000240338, LOC100506281, BCAR1, ENSG00000280152,
TMEM170A, ENSG00000261717, TMEM231, AC025287.2, ADAT1, ENSG00000287194, KARS1, ENSG00000166848, RN7SL520P, SYCE1L, VAT1L, AC079414.3, AC009145.2, ENSG00000261472, MAF, AC009159.1, CDYL2, CMC2, ATMIN, ENSG00000260213, C16orf46, ENSG00000245059, BCO1, GAN, ENSG00000289067,
MIR4720, CMIP, MIR7854, AC099524.1, ENSG00000289733, ENSG00000197943, SDR42E1, HSBP1, CDH13-AS2, ENSG00000288849, RNA5SP432, AC040169.4, AC040169.3, MBTPS1, ENSG00000260018, TAF1C, AC022165.1, MEAK7, ENSG00000261471, COTL1, KLHL36, CRISPLD2, AC025280.1, AC025280.2, ENSG00000260340,
ZDHHC7, KIAA0513, ENSG00000289551, MIR5093, GSE1-AS1, AC092127.1, GINS2, AC018695.9, MIR1910, RNU1-103P, LOC101928557, AC092723.5, AC135012.1, ENSG00000268505, LINC01082, LINC00917, FOXF1, MTHFSD, FLJ30679, FOXC2, ENSG00000260944, AC093519.2, ENSG00000289423, LINC02181, AC106745.1,
ENSG00000131152, AC010531.5, FBXO31, MAP1LC3B, NR3C1P1, JPH3, LOC124903750, KLHDC4, AC010536.2, ENSG00000260498, AC126696.1, SLC7A5, ENSG00000270385, BANP, ENSG00000260420, ZNF469, MIR5189, ZFPM1-AS1, CYBA, MVD, SNAI3-AS1, SNAI3, RNF166, AC138028.6, ENSG00000224888,
CDT1, APRT, LOC101927793, ENSG00000261226, ENSG00000256982, ACSF3, LINC00304, CDH15, ZNF778, ZNF778-DT, AC137932.3, ANKRD11, LOC128462377, ENSG00000287351, RNU6-430P, CMPK1P2, ANKRD11-DT, RPL13, ENSG00000200084, CPNE7, CHMP1A, SPATA33, SPATA2L, VPS9D1-AS1, VPS9D1,
ZNF276, FANCA, TCF25, ENSG00000267048, MC1R, DEF8, CENPBD1P, AFG3L1P, DBNDD1, DRC4, URAHP, PRDM7, AC133919.2, ENSG00000262920, RPH3AL, ENSG00000262294, AC129507.3, VPS53, ENSG00000262434, NXN, LOC101927727, TIMM22, ABR, ENSG00000235361, AC144836.1,
ENSG00000262777, TLCD2, WDR81, MIR22HG, AC099684.3, ENSG00000263050, MIR212, MIR132, ENSG00000280333, ENSG00000262810, ENSG00000279040, SMG6, SRR, SGSM2, TSR1, ENSG00000289388, METTL16, PAFAH1B1, RN7SL608P, AC005696.2, CLUH, AC005696.1, SPATA22, TRPV3, TRPV1,
ENSG00000262248, EMC6, TAX1BP3, P2RX5, P2RX5-TAX1BP3, HASPIN, NCBP3, CAMKK1, P2RX1, ATP2A3, ANKFY1, AC087742.1, RN7SL774P, UBE2G1, GGT6, SMTNL2, RNU6-955P, PELP1, RPS12P29, PELP1-DT, ARRB2, MED11, TM4SF5, VMO1, ENSG00000280254,
GLTPD2, MINK1, ENSG00000230201, RN7SL784P, RNF167, SLC25A11, SPAG7, AC004771.4, CAMTA2, AC004771.3, ENSG00000262678, KIF1C, INCA1, ZFP3, ZFP3-DT, ZNF594, ZNF594-DT, AC015727.1, C1QBP, DHX33, ENSG00000262099, MIS12, ENSG00000282980, WSCD1, LOC105371509,
PIMREG, TXNDC17, KIAA0753, LOC122526780, MED31, C17orf100, ALOX12P2, AC027763.2, ENSG00000215067, RNASEK, MIR497, MIR195, CLEC10A, DLG4, DVL2, PHF23, GABARAP, ENSG00000279641, ELP5, CTDNEP1, SLC2A4, EIF5A, KCTD11, NLGN2, TMEM256,
ENSG00000262481, TMEM102, CHRNB1, TNFSF12, TNFSF12-TNFSF13, TNFSF13, AC016876.3, SENP3, ENSG00000277957, EIF4A1, SNORA48, ENSG00000264772, MPDU1, MPDU1-AS1, SOX15, SHBG, SAT2, WRAP53, TP53, EFNB3, ENSG00000288748, ENSG00000288929, NAA38, CYB5D1, ENSG00000280046,
CHD3, RNF227, ENSG00000279174, ENSG00000275011, ENSG00000214999, PER1, ENSG00000263620, BORCS6, AURKB, LINC00324, CTC1, RANGRF, AC135178.2, ENSG00000289984, KRABD2, AC135178.4, RPL26, ENSG00000263809, ENSG00000288750, RNU7-43P, MYH10, NTN1, AC005695.3, TMEM220, TMEM220-AS1,
ENSG00000285220, ARHGAP44, ARHGAP44-AS1, ELAC2, LINC02093, HS3ST3A1, COX10, COX10-DT, PMP22, AC005703.4, TRIM16, ENSG00000251537, AC005324.5, ZSWIM5P1, RNA5SP436, ENSG00000227018, PIGL, NCOR1, CENPV, SNHG29, ENSG00000277108, AC093484.4, SNORD65, ENSG00000226478, FLCN,
ENSG00000264187, RASD1, AC020558.6, PEMT, AC020558.1, MIR6777, TOM1L2, ENSG00000230273, MYO15A, LLGL1, MIEF2, SACK1G, EPN2-AS1, MFAP4, RPS2P46, AC115989.1, ULK2, SPECC1, OLA1P2, ENSG00000226981, AC090774.2, TMEM11, TMEM11-DT, NATD1, MAP2K3,
KCNJ12, AC068418.1, UBBP4, FTLP13, VN1R71P, AC129926.2, LINC03146, LGALS9, ENSG00000290973, NOS2P1, LINC01992, Vault, TMEM97, POLDIP2, VMA12, ENSG00000258924, ENSG00000273171, AC015917.2, SLC46A1, ENSG00000263870, UNC119, PIGS, AC005726.2, RPS12P28, SUPT6H,
SDF2, RAB34, RPL23A, SNORD42B, SNORD4A, AC010761.1, NEK8, TRAF4, AC010761.4, ENSG00000264138, ERAL1, AC024267.3, PHF12, SEZ6, ENSG00000263781, ENSG00000263709, LOC100421028, RNU4-34P, ABHD15, TP53I13, AC104564.3, GIT1, AC104564.4, CORO6, AC023389.1,
LOC124900394, RPL9P30, EFCAB5, AC104984.3, SLC6A4, ENSG00000266120, RNU6-1267P, GOSR1, AC011840.3, ENSG00000279431, ENSG00000248121, ENSG00000290395, ENSG00000264943, AC127024.3, AC127024.2, ENSG00000280069, RPS17P3, AC130324.3, DPRXP4, ENSG00000264148, ENSG00000266865, LOC107984974, RAB11FIP4, MIR365BHG, MIR4725,
MIR365B, AC004253.2, SUZ12, RNA5SP437, ENSG00000265574, RHOT1, LNCMB1, ENSG00000265293, ENSG00000280033, ENSG00000280020, RHBDL3, ENSG00000287506, AC026620.1, ENSG00000263749, ZNF207, MIR632, PSMD11, CDK5R1, ENSG00000280245, AC079336.1, AC079336.4, ENSG00000279781, ENSG00000264458, SPACA3, AC024614.4,
LOC105371735, ENSG00000265356, LIG3, RAD51D, NLE1, ENSG00000289211, SLFN11, SLFN13, ENSG00000267312, SLFN12L, ENSG00000267321, PEX12, RASL10B, MMP28, TAF15, AC015849.2, CCL5, ENSG00000271013, CCL16, ENSG00000275944, CCL4L2, LOC105371749, RPS2P50, DHRS11, LHX1,
AC243773.1, AATF, ENSG00000278638, AC243654.3, TADA2A, AC243654.1, ENSG00000289110, SYNRG, AC243585.2, AC243571.2, DDX52, AC243585.1, HNF1B, LOC101929494, ARHGAP23, SRCIN1, EPOP, MLLT6, MIR4726, LOC105371762, ENSG00000279119, CISD3, RNA5SP440, LOC100287808, PSMB3,
PIP4K2B, CWC25, MIR4727, SPMAP1, RPL23, ENSG00000244086, LASP1, LASP1NB, FBXO47, LRRC37A11P, ENSG00000266013, CACNB1, STAC2, FBXL20, AC005288.1, MED1, NEUROD2, PPP1R1B, STARD3, PGAP3, ERBB2, MIEN1, ZPBP2, GSDMA, CSF3,
ENSG00000265799, MED24, ENSG00000279199, MSL1, MIR6866, CDC6, ENSG00000287644, ENSG00000278918, RNA5SP441, TOP2A, IGFBP4, ENSG00000279806, TNS4, CCR7, ENSG00000279775, KRT223P, KRT26, KRT10, KRT12, KRTAP3-3, KRTAP3-2, KRTAP16-1, LOC100505782, KRT32, RNU2-32P,
KRT35, KRT15, KRT9, ENSG00000278954, KLHL10, AC125257.1, KLHL11, CNP, DNAJC7, NKIRAS2, ZNF385C, C17orf113, KAT2A, GHDC, ENSG00000280295, STAT5B, AC107993.1, ENSG00000267185, HSD17B1P1, HSD17B1, HSD17B1-AS1, COASY, PSMC3IP, AC067852.5, ENSG00000280183,
TUBG1, RETREG3, AC100793.2, CNTNAP1, CCR10, ENSG00000267765, MIR6780A, WNK4, AOC2, G6PC1, RPL27, RND2, BRCA1, NBR2, ENSG00000267681, TMEM106A, LOC124904138, RNU2-4P, ENSG00000237888, DHX8, WHSC1L2P, SOST, DUSP3, MPP3, CD300LG,
MPP2, FAM215A, ENSG00000267166, AC007993.2, ENSG00000261514, NAGS, TMEM101, LSM12, G6PC3, HDAC5, HROB, ATXN7L3, ATXN7L3-AS1, MIR6782, AC003102.1, ENSG00000288877, RN7SL507P, LOC124904153, RNU6-453P, ENSG00000267750, SLC25A39, GRN, FAM171A2, GPATCH8, ENSG00000267384,
AC091152.2, CCDC43, ENSG00000279879, ADAM11, AC005180.2, GJC1, MIR6783, KIF18B, ENSG00000267334, ENSG00000289024, NMT1, DCAKD, PLCD3, HEXIM1, AC142472.1, HEXIM2, ENSG00000224505, FMNL1-AS1, MAP3K14, ENSG00000267446, ARHGAP27, PLEKHM1, ENSG00000291175, ENSG00000204652, MAPT,
CR936218.2, MAPK8IP1P1, WNT3, WNT9B, RPRML, ENSG00000291209, ENSG00000262879, MYL4, ITGB3, ENSG00000259753, AC068234.3, EFCAB13, ENSG00000263293, NPEPPS, TBKBP1, OSBPL7, SP6, AC018521.6, PRR15L, CDK5RAP3, ENSG00000289599, NFE2L1, AC004477.2, MIR1203, HOXB4,
HOXB-AS3, HOXB5, HOXB6, HOXB9, HOXB-AS4, MIR196A1, LINC03057, PRAC1, HOXB13, AC091179.1, TTLL6, ENSG00000248278, ATP5MC1, UBE2Z, RNU1-42P, LOC124904116, GIP, ENSG00000251550, RNU6-826P, B4GALNT2, PHOSPHO1, FLJ40194, ZNF652, ZNF652-AS1, AC091180.5,
AC091180.3, PHB1, ENSG00000279036, AC006487.2, FAM117A, KAT7, AC027801.4, AC027801.3, DLX3, AC009720.1, PICART1, PDK2, AC002401.3, PPP1R9B, H1-9P, COL1A1, ENSG00000249838, XYLT2, LRRC59, ENSG00000253102, ACSF2, RSAD1, MYCBPAP, AC021491.1, LOC105371824,
CACNA1G-AS1, LUC7L3, ANKRD40CL, MIR8059, AC005921.4, ENSG00000290053, ENSG00000248702, WFIKKN2, AC091062.1, TOB1, TOB1-AS1, NME1-NME2, NME1, ENSG00000267452, ENSG00000263125, COX11, STXBP4, HLF, LOC100418888, TMEM100, DGKE, C17orf67, MIR3614, AC004584.1, COIL,
RNF126P1, AKAP1, AC007114.2, MSI2, ENSG00000286732, ENSG00000279281, RNU7-134P, MRPS23, ENSG00000285930, DYNLL2, DYNLL2-DT, ENSG00000229590, AC005962.1, TSPOAP1, MIR142, TSPOAP1-AS1, MTMR4, SEPTIN4-AS1, ENSG00000266561, RNVU1-34, RAD51C, TEX14, IGBP1C, PPM1E, PRR11,
SKA2, ENSG00000266537, ENSG00000265303, ENSG00000265415, GDPD1, ENSG00000271063, MIR4729, RNU6-450P, NDUFB8P2, ENSG00000267318, RNFT1, RNFT1-DT, ENSG00000267526, ENSG00000280852, CA4, SCARNA20, RPL32P32, ENSG00000213228, PPM1D, RNU6-623P, BCAS3, AC005746.1, ENSG00000289926, TBX2, AC005746.2,
ENSG00000267280, NACA2, BRIP1, INTS2, RN7SL800P, ENSG00000279133, MED13, ENSG00000289293, TLK2, AC008026.3, ENSG00000279713, MARCHF10, MARCHF10-DT, ENSG00000265262, AC005828.4, CYB561, ACE, ENSG00000264813, KCNH6, DCAF7, ENSG00000288894, TACO1, MAP3K3, EEF1DP7, LIMD2,
ENSG00000279369, CCDC47, DDX42, PSMC5, FTSJ3, SMARCD2, TCAM1P, GH2, CD79B, ENSG00000285947, AC127029.2, PRR29, PRR29-AS1, ICAM2, TEX2, PECAM1, POLG2, DDX5, CEP95, ENSG00000270714, MIR6080, RNU7-115P, ENSG00000291117, AC037487.1, ENSG00000232457,
AMZ2P1, GNA13, AXIN2, CEP112, APOH, ENSG00000264630, RNA5SP445, AC006947.1, CACNG4, ENSG00000289877, AC005544.1, HELZ, ENSG00000266473, AC007448.5, PITPNC1, ENSG00000279573, RN7SL622P, KPNA2, ENSG00000267352, LRRC37A16P, AC005332.2, AMZ2, AC005332.4, ENSG00000290793, MIR635,
ABCA5, MAP2K6, AC005144.1, ENSG00000228639, LINC01152, SOX9-AS1, LINC02003, ENSG00000265469, SSTR2, ENSG00000264860, COG1, VCF1, MTNAP1, CPSF4L, CDC42EP4, SDK2, RPL38, BTBD17, RNA5SP448, AC064805.1, NAT9, SLC38A12, FDXR, FADS6, USH1G,
OTOP2, OTOP3, HID1, MRPL58, TRIM80P, SLC16A5, ARMC7, SUMO2, MRPS7, GGA3, MIF4GD, MIF4GD-DT, AC011933.2, TSEN54, MYO15B, SMIM5, ITGB4, GALK1, H3-3B, UNK, MIR4738, AC087289.1, WBP2, ENSG00000267426, FBF1,
ACOX1, TEN1, TEN1-CDK3, CDK3, GALR2, ZACN, EXOC7, ENSG00000267376, RNF157, UBALD2, PRPSAP1, SPHK1, RPL7P49, AANAT, UBE2O, RHBDF2, PRCD, AC015802.3, AC015802.5, SNHG16, AC015802.4, SNORD1C, ENSG00000267084, ST6GALNAC1, LOC105274304,
RNY4P36, AC005837.4, ENSG00000274051, JMJD6, METTL23, MFSD11, SRSF2, RNU6-97P, LINC00868, SNHG20, SCARNA16, MIR6516, ENSG00000262870, SEPTIN9-DT, AC111182.1, LOC112268198, AC111170.1, AC021683.6, AC021683.1, ENSG00000279572, RNU1-80P, TMC6, IL40, EIF5AP2, TK1,
AFMID, TMEM235, ENSG00000279886, LINC01993, PGS1, SCAT1, ENSG00000279339, LGALS3BP, C1QTNF1-AS1, ENGASE, RBFOX3, MIR4739, LINC02078, CBX8, AC100791.2, ENSG00000262772, AC100791.1, LINC01979, AC100791.3, GAA, CARD14, AC087741.1, RNF213, ENDOV, RNF213-AS1,
NPTX1, ENSG00000271340, RPTOR, ENSG00000289764, AC127496.4, LOC400627, CHMP6, ENSG00000280351, AC127496.5, BAIAP2, BAIAP2-DT, AC027601.4, TMEM105, RENO1, LINC03048, AC110285.5, AC110285.2, MIR4740, AC110285.4, ACTG1, ENSG00000289182, FAAP100, NPLOC4, TSPAN10, PDE6G,
HGS, ARL16, MIR6786, AC139530.3, SLC25A10, MCRIP1, ENSG00000278876, AC145207.6, ANAPC11, ALYREF, ENSG00000263585, PYCR1, AC145207.1, MYADML2, NOTUM, ASPSCR1, RAC3, DCXR, DCXR-DT, GPS1, RFNG, FASN, AC129510.1, AC132872.2, SLC16A3,
MIR6787, ENSG00000280407, ENSG00000287737, CD7, SECTM1, TEX19, ENSG00000279066, CYBC1, NARF, NARF-AS2, ENSG00000266445, AC124283.3, ENSG00000265136, AC124283.1, WDR45B, MIR4525, ENSG00000263063, AC068014.1, ZNF750, QTGAL, METRNL, AC144831.1, MIR8078, ROCK1P1, COLEC12,
LINC01925, CLUL1, TYMS, ENSG00000176912, AP001178.2, ENOSF1, AP001020.3, AP001020.1, AP001020.2, YES1, AP000894.4, ADCYAP1, AP000894.3, ENSG00000263551, AP005328.1, ENSG00000132204, AP005262.2, ENSG00000235422, SMCHD1, CBX3P2, EMILIN2, ENSG00000289061, ENSG00000266397, LPIN2, MYL12A,
AP005329.3, AP001025.1, ENSG00000263460, ENSG00000266373, ENSG00000262001, DLGAP1-AS6, AP002478.2, ENSG00000265545, AKAIN1, ENSG00000285575, LINC00667, ENSG00000264575, AP001496.2, ZBTB14, EPB41L3, MIR3976HG, ENSG00000279479, LAMA1, LRRC30, PTPRM, AP005900.1, ENSG00000266149, AP001094.2, COP1P1, RN7SL50P,
RAB12, MTCL1, GACAT2, NDUFV2, ENSG00000265257, ENSG00000288939, ANKRD12, NDUFV2-AS1, TWSG1-DT, RALBP1, RNU2-27P, PPP4R1, ENSG00000263627, ENSG00000212572, ENSG00000264644, ENSG00000266891, AC006238.2, TXNDC2, VAPA, AP005209.2, APCDD1, NAPG, ENSG00000266604, AP005120.1, AP001120.1,
MPPE1, ENSG00000267480, ENSG00000267292, AP005264.3, PPIAP56, ENSG00000280302, AP005264.1, TUBB6, RNU7-129P, PRELID3A, AP001029.1, HMGB3P28, AP005482.3, CEP76, AP005482.2, PTPN2, ENSG00000267570, CEP192, ENSG00000266969, ENSG00000267239, LDLRAD4, C18orf15, AP005131.1, AP005131.3, MIR4526,
MC5R, ENSG00000267150, ENSG00000267324, ANKRD20A5P, CYP4F35P, ANKRD30B, ENSG00000265015, ROCK1, RPL21P128, RNU6-120P, GREB1L-DT, ESCO1, AC106037.3, ABHD3, MIB1, AC103987.2, AC091588.1, AC091588.2, AC027449.1, CTAGE1, RBBP8, AC090912.1, MIR4741, AC011731.1, SLC35D4,
RIOK3, RMC1, TTC39C, AC023983.1, IMPACT, WBP2P1, ZNF521, ENSG00000264193, SS18, ENSG00000263829, ENSG00000263862, KCTD1, AC012588.1, AQP4, CHST9, CDH2, ENSG00000266296, AC074237.1, DSG2, AC021549.1, TTR, DSG2-AS1, B4GALT6, SLC25A52, AC022960.1,
ENSG00000276486, AC022960.2, RNU6-1050P, TRAPPC8, AC009831.1, ENSG00000265008, ENSG00000228835, KLHL14, CCDC178, ASXL3, ENSG00000267642, NOL4, AC104985.1, DTNA, AC011815.2, ZNF24, GALNT1, MIR187, RPRD1A, MOCOS, COSMOC, FHOD3, AC015961.1, AC015961.2, CELF4,
LOC124904288, RNU6-1242P, MIR5583-1, MIR5583-2, KC6, PIK3C3, KRT8P5, SETBP1, SETBP1-DT, SLC14A1, SIGLEC15, LOC100422497, PSTPIP2, ATP5F1A, HAUS1, ARK2C, LOXHD1, PIAS2, KATNAL2, ENSG00000287673, SMAD2, CTIF, ENSG00000278983, LOC105372107, SMAD7,
DYM-AS1, ENSG00000264971, AC100778.2, RPL17-C18orf32, RPL17, SNORD58B, SRP72P1, LINC02837, ACAA2, SCARNA17, ENSG00000252139, ENSG00000267322, MYO5B, CFAP53, MBD1, CXXC1, HNRNPA3P16, ME2, ELAC1, ENSG00000267699, SMAD4, ENSG00000289868, MEX3C, SNORA37, MBD2,
POLI, ENSG00000277324, C18orf54, STARD6, RAB27B, CCDC68, TCF4, LOC105372126, WDR7, TXNL1, WDR7-OT1, ST8SIA3, NARS1, ATP8B1-AS1, ATP8B1, NEDD4L, AC105105.2, MIR122HG, MALT1, MALT1-AS1, ENSG00000224367, CCBE1, AC010776.2, LOC105372155, ENSG00000267153,
HMGN1P31, RNF152, PIGN, TNFRSF11A, RPL17P44, ZCCHC2, BCL2, KDSR, KDSR-DT, VPS4B, ENSG00000214318, HMSD, SERPINB8, LOC105372165, AC090358.1, CDH7, LINC01903, CD226, RTTN, SOCS6, LINC01541, CBLN2, NETO1, ENSG00000263958, TIMM21,
FBXO15, AC090398.1, RN7SL551P, CYB5A, AC090398.2, CNDP1, ZNF407, ZNF407-AS1, PTGR3, AC012101.1, AC090457.1, AC103808.5, ZNF516-AS1, ZNF516-DT, ENSG00000266256, ENSG00000276397, ENSG00000265934, ENSG00000265261, ENSG00000266844, AC018529.1, ENSG00000278330, AC123786.3, AC134978.1, AC044873.1, LOC124904332,
ENSG00000279077, NFATC1, ENSG00000279637, ENSG00000286186, ENSG00000267287, AC021594.1, AC021594.2, TXNL4A, RBFA, AC090360.1, ADNP2, ENSG00000282339, ENSG00000282508, PLPP2, MIER2, SPMAP2, AC010641.1, RNA5SP462, SHC2, MADCAM1, TPGS1, ENSG00000266933, CDC34, GZMM, FGF22,
RNF126, AC004156.1, FSTL3, PALM, MISP, ENSG00000267530, LOC101928450, MIR3187, AZU1, PRTN3, CFD, MED16, RNU6-9, KISS1R, ARID3A, WDR18, TMEM259, RNU6-2, CNN2, ENSG00000279753, ARHGAP45, GPX4, SBNO2, ENSG00000290166, ENSG00000267736,
CBARP, ENSG00000267778, CIRBP, RPS15P9, PWWP3A, ENSG00000279488, AC005329.2, NDUFS7, ENSG00000248015, GAMT, RPS15, APC2, ENSG00000267317, PLK5, AC027307.1, RN7SL477P, ENSG00000279009, UQCR11, ENSG00000267059, TCF3, AC005256.1, LOC100288123, AC012615.5, ABHD17A, CSNK1G2,
ENSG00000279653, MKNK2, MOB3A, AP3D1, DOT1L, DOT1L-AS1, OAZ1, ENSG00000273734, PEAK3, LINGO3, AC104530.1, TMPRSS9, LINC01775, GADD45B, RNU6-993P, ENSG00000105694, AC092068.2, AC092068.1, AC092068.3, AC006538.3, DIRAS1, AC006538.1, ZNF554, ZNF555, ENSG00000267063,
ENSG00000267398, ZNF57, ENSG00000279452, TLE6, AC005944.1, TLE5, GNA11, KF456478.1, RPL35P10, GNA15-DT, S1PR4, ENSG00000289471, NFIC, SMIM24, FZR1, ENSG00000252408, TEKTIP1, ENSG00000266959, ENSG00000279590, HMG20B, GIPC3, AC005954.1, RAX2, MATK, ENSG00000266989,
ATCAY, MIR637, CREB3L3, ANKRD24, EBI3, ENSG00000280247, SHD, MPND, AC007292.3, AC007292.2, SH3GL1, AC011498.3, ENSG00000280239, UBXN6, AC011498.6, AC011498.1, HDGFL2, PLIN5, LRG1, ENSG00000267385, SEMA6B, TIPE1, AC005339.1, DPP9-AS1, AC005594.1,
DPP9, MIR7-3HG, FEM1A, AC005523.1, UHRF1, KDM4B, ENSG00000233270, SAFB, RPL36, HSD11B1L, MICOS13, CATSPERD, LONP1, NRTN, FUT5, NDUFA11, ENSG00000267740, RFX2-AS1, ENSG00000267299, RFX2, AC011471.2, MLLT1, CLPP, ALKBH7, MIR6885,
MIR3940, KHSRP, SLC25A23, CRB3, DENND1C, AC010503.1, AC010503.2, TUBB4A, ENSG00000269546, CD70, AC008760.2, TRIP10, VAV1, ENSG00000283679, INSR, ENSG00000267952, ZNF358, AC008878.4, MCOLN1, PNPLA6, ENSG00000268614, CAMSAP3, XAB2, PET100, ENSG00000268400,
PCP2, TRAPPC5, CLEC4G, CD209, PRR36, ENSG00000269153, LRRC8E, RNA5SP463, MAP2K7, AC010336.1, TGFBR3L, ENSG00000268149, AC010336.2, SNAPC2, CTXN1, ENSG00000269139, ELAVL1, ENSG00000289255, LOC105372266, FBN3, AC022146.2, CD320, ENSG00000167774, RPS28, NDUFA7,
ENSG00000268884, ANGPTL4, MARCHF2, HNRNPM, ENSG00000279827, PRAM1, ZNF414, MYO1F, ENSG00000267986, ADAMTS10, NFILZ, ENSG00000279426, RPL23AP78, ZNF558, MBD3L1, AC008734.2, OR7G1, ENSG00000275787, ENSG00000267418, ZNF699, ENSG00000270614, ZNF177, ENSG00000283108, ZNF560, AC008567.2,
ZNF426, ZNF426-DT, ZNF561, ZNF561-AS1, ZNF562, ENSG00000291231, ENSG00000266950, LOC124900430, RPL10P15, FBXL12, UBL5, PIN1, PIN1-DT, OLFM2, SHFL, ANGPTL6, SNORD105, EIF3G, MIR4322, S1PR2, MRPL4, AC011511.3, ICAM1, ZGLP1, RAVER1,
AC114271.1, TYK2, PDE4A, KEAP1, ATG4D, MIR1238, KRI1, CDKN2D, ILF3, ILF3-DT, DNM2, MIR638, MIR199A1, MIR6793, HIKESHIP2, CARM1, SMARCA4, LDLR, KANK2, ENSG00000267082, DOCK6, TSPAN16, RAB3D, TMEM205, CCDC159,
EPOR, ODAD3, ELAVL3, ZNF653, ENSG00000267477, RPL18AP13, ENSG00000213303, ELOF1, ACP5, ENSG00000290463, ENSG00000289985, AC008543.3, ENSG00000220949, ZNF441, ZNF439, ZNF700, ENSG00000267179, ZNF433, ENSG00000257355, ZNF878, ZNF844, ZNF20, RPL28P5, ZNF44, ZNF563,
ZNF442, ZNF799, ENSG00000268744, ZNF443, ENSG00000268870, ENSG00000196826, ENSG00000230310, ZNF564, PGK1P2, ZNF791, ZNF490, AC010422.7, AC018761.4, GNG14, SNORD41, TNPO2, TRIR, BEST2, HOOK2, MIR5684, JUNB, PRDX2, THSD8, RNASEH2A, RTBDN,
MAST1, MIR6794, DNASE2, GCDH, FARSA-AS1, CALR, RAD23A, AC092069.1, DAND5, NFIX, ENSG00000267417, LYL1, NACC1, ENSG00000267512, STX10, IER2, CACNA1A, C19orf53, AC008686.1, MIR27A, MIR23A, MIR24-2, NANOS3, BRME1, CC2D1A,
PODNL1, DCAF15, RFX1, AC022098.4, RLN3, MISP3, MIR1199, PRKACA, LOC124904642, ADGRL1-AS1, ADGRL1, AC011509.1, AC011509.2, ENSG00000267147, ADGRE5, AC008569.1, DDX39A, DNAJB1, TECR, MIR639, CLEC17A, RN7SL337P, YPEL5P4, ADGRE2, ENSG00000172148,
SLC1A6, TEKTL1, SYDE1, HACL2, RNU6-782P, NOTCH3, AC004257.1, EPHX3, BRD4, LOC124904643, ENSG00000270802, AC005776.2, ENSG00000279716, AKAP8L, WIZ, PGLYRP2, LOC100422106, ENSG00000290595, CYP4F3, OR10H1, CLEC4OP, ENSG00000291059, CYP4F2, ENSG00000279198, RAB8A,
HSH2D, ENSG00000269243, FAM32A, KLF2, RPS2P51, EPS15L1, AC020917.2, ENSG00000289330, CHERP, AC008764.6, SLC35E1, LOC105372295, AC008764.7, ENSG00000279748, AC008764.2, AC024075.3, ENSG00000268790, AC008737.3, SIN3B, F2RL3, RN7SL823P, AC020908.2, AC020908.1, AC020913.3, AC020913.2,
OCEL1, ANKLE1, DDA1, GTPBP3, PLVAP, HMGB3P29, MVB12A, AC010319.3, AC010319.5, SLC27A1, PGLS, PGLS-DT, AC010618.2, NIBAN3, RPL21P130, FCHO1, KCNN1, ENSG00000279172, ENSG00000273654, RPS18P13, IL12RB1, MAST3, ENSG00000269145, MPV17L2, RAB3A,
AC005759.1, PDE4C, GDF15, MIR3189, LRRC25, ISYNA1, AC010335.1, ENSG00000279262, ENSG00000280121, ELL, AC005387.2, KXD1, AC005253.1, UBA52, TMEM59L, RN7SL155P, UPF1, GDF1, CERS1, ENSG00000268193, SUGP2, ARMC6, ENSG00000288837, NR2C2AP, GATAD2A,
MIR640, NDUFA13, ENSG00000258674, PBX4, LPAR2, GMIP, ATP13A1, ENSG00000271283, ENSG00000270402, AC011477.8, AC011477.2, ZNF506, ENSG00000267581, ZNF93, ENSG00000224864, ENSG00000267220, ENSG00000213985, ZNF626, ENSG00000269110, ZNF85, ZNF430, ENSG00000271598, VN1R80P, ENSG00000268892, VN1R83P,
ENSG00000268731, ZNF493, ENSG00000269237, LINC00664, AC123912.1, MTDHP4, BRI3BPP1, ZNF43, ENSG00000268116, ENSG00000269505, ENSG00000268140, MTDHP5, ENSG00000236312, ZNF98, AC011516.1, AC011467.7, GOLGA2P9, ENSG00000271149, LINC01785, ZNF492, ENSG00000270518, ENSG00000279966, ZNF99, ZNF723, ZNF728,
ZNF730, AC074135.1, ENSG00000269471, ENSG00000269107, ENSG00000283201, AC092329.4, ZNF91, ENSG00000268100, VN1R93P, ZNF681, ZNF726, ZNF254, AC092279.1, LINC00662, LINC02987, SLC25A1P5, UQCRFS1, UQCRFS1-DT, POP4, C19orf12, ENSG00000289030, AC008798.3, CCNE1, URI1, ZNF536,
AC005597.1, ENSG00000267760, ENSG00000288790, DPY19L3, DPY19L3-DT, ANKRD27, RGS9BP, NUDT19, ENSG00000267475, ENSG00000290058, TDRD12, AC008736.2, RPL31P60, RHPN2, AC008738.1, ENSG00000289378, CEBPA, CEBPA-DT, CHST8, KCTD15, ENSG00000277013, ENSG00000289539, LSM14A, GARRE1, AC010504.1

Transcription factor: WT1 (WT1 transcription factor)
